Organism: Homo sapiens
Source: Harmonizome
Statements describing functions of genes distilled from biomedical publications

## somatostatinoma
Genes: EPAS1, SSTR2

## macroangiopathy
Genes: APOE, ARB2A, LEPR, MMP9, MTHFD1, MTHFR

## plantaris
Genes: ITGB1, SELPLG

## peptidylglycine
Genes: PAM, SSB

## s119s
Genes: CRYAA, CRYGC, CRYGD

## mrp14
Genes: CXCL8, S100A8, S100A9

## trehalose
Genes: APP, SYT1, SYT7, TREH

## sulfurtransferase
Genes: TST, TSTD1

## cadasil
Genes: DCN, LPA, NOTCH3, TIMP3

## pips
Genes: PDPK1, PTPN6, TTPA

## pfk1
Genes: ATP6V0A4, PFKL, PFKM, PKM

## p5353bp1
Genes: BRCA1, TP53, TP53BP1

## chagasi
Genes: HMOX1, TNF

## flexor
A muscle that when contracted acts to bend a joint or limb in the body. (BRENDA Tissue and Enzyme Source Ontology, BTO_0001257)
Genes: ESR1, GLI3, MMP9, PGR

## mir322424
Genes: HIF1A, MIR424

## thiosulfate
Genes: MOCS3, TST

## piasx
Genes: PIAS2, STAT4

## preauricular
Genes: ATP6V1E1, CECR2, SIX1, SLC25A18

## beef
Genes: COL4A1, CYP1A1, CYP1B1, LAMC1

## p123h
Genes: SNCA, SNCB

## rhs
Genes: CKAP4, SAMHD1, TAT, TP63

## smell
Genes: LRRK2, MOXD2P, NEWENTRY

## adalimumab
Genes: ADAM17, DKK1, IL6, ITGAX, TNF

## noscapine
Genes: NFKB1, TP53

## p670
Genes: CEBPB, CUX1

## trp63
Genes: SOX2, TP63

## abciximab
Genes: ITGA2B, ITGB3

## trapp
Genes: SPATA4, TRAPPC1, TRAPPC2, TRAPPC3

## olfaction
The series of events required for an organism to receive an olfactory stimulus, convert it to a molecular signal, and recognize and characterize the signal. Olfaction involves the detection of chemical composition of an organism's ambient medium by chemoreceptors. This is a neurological process. (Gene Ontology, GO_0007608)
Genes: APOE, LRRK2, PRKN, SCN9A, SNCA

## scd86
Genes: CD86, FASLG


Collection: GeneRIF Biological Term Annotations
